Organism: Homo sapiens
Source: KEA3, GTEx.coexp library
Content: genes co-expressed with the kinase across GTEx samples

Co-expressed genes (299):
ABI3, ACAP1, ADA2, ADAM8, ADGRE5, ADGRG5, AKNA, ANKRD44, ANXA2R, AOAH, APOBEC3D, APOBEC3G, ARAP1, ARAP1-AS2, ARHGAP25, ARHGAP30, ARHGAP4, ARHGAP45, ARHGAP9, ARHGEF1, ARL4C, ARRB2, ASTL, ATG16L2, ATG2A,
BCORP1, BIN2, BTN3A1, BTN3A2, C11orf21, C5AR1, CACNA1C-AS2, CARD11, CARD19, CARD9, CASP8, CCDC88B, CCR4, CCR5, CD101, CD160, CD2, CD244, CD247, CD28, CD300A, CD300E, CD300LB, CD37, CD3D,
CD3E, CD3G, CD40LG, CD5, CD6, CD69, CD7, CD8A, CD8B, CD96, CDC42SE1, CEACAM3, CERKL, CLC, CMTM7, CORO7, COTL1, CRTC2, CTLA4, CTSW, CXCR3, CXCR4, CXCR5, CYBA, CYBB,
CYTIP, DEDD2, DEF6, DENND1C, DENND2D, DHX34, DOCK2, DOK2, EOMES, FASLG, FCGR3A, FCN1, FCRL6, FERMT3, FGD3, FLT3LG, FMNL1, FOXP3, FXYD5, FYB1, GBP5, GFI1, GMIP, GNGT2, GNLY,
GPR171, GPR174, GPR18, GPR25, GPR65, GPSM3, GRAP2, GRK6, GTPBP1, GVINP1, GZMA, GZMB, GZMH, GZMK, GZMM, H1-3, H1-4, H2AC20, HAVCR2, HBA1, HBA2, HBB, HBD, HCAR2, HCAR3,
HCST, HLA-A, HLA-B, HLA-F, HSH2D, ICOS, IFNG, IFNL1, IKZF1, IL10RA, IL12RB1, IL24, IL27RA, IL2RB, IL2RG, INPP5D, ISG20, ITGAL, ITGAX, ITGB2, ITGB2-AS1, ITGB7, ITK, KCNA3, KIR2DL1,
KIR2DL3, KIR2DL4, KIR2DS4, KIR3DL1, KIR3DL2, KIR3DX1, KLRB1, KLRC1, KLRC3, KLRC4, KLRD1, KLRF1, KLRG1, KLRK1, LAIR2, LAPTM5, LAT, LAX1, LCK, LCP2, LILRB2, LIM2, LIMD2, LINC00299, LINC00402,
LINC00861, LINC00892, LINC02273, LINC02325, LINC02384, LINC02481, LINC02561, LSP1, LST1, LTB, LY9, MAP4K1, MAP4K2, MCOLN1, MDS2, MEFV, MFNG, MICB, MXD1, MYO1G, NCR1, NCR3, NFKBID, NINJ1, NKG7,
NLRC3, NLRC5, NMUR1, OSM, PARP8, PARVG, PATL2, PCED1B, PCED1B-AS1, PDCD1, PDE6G, PIK3R5, PILRA, PLAUR, PLCB2, PLEK, PRAM1, PRF1, PRSS57, PSTPIP1, PTGDR, PTPN7, PTPRC, PTPRCAP, PYHIN1,
RAB44, RAC2, RASAL3, RASGRP2, RELT, RHOF, RHOH, RIN3, RNF166, RRN3P2, RUBCNL, RUNX3, S1PR5, SAMD3, SAP25, SASH3, SCML4, SEPTIN1, SH2D1A, SH2D1B, SH2D2A, SH3BGRL3, SHISAL2A, SIGIRR, SIGLEC17P,
SIGLEC7, SIPA1, SIRPG, SKAP1, SLA2, SLAMF6, SLFN12L, SNX20, SP110, SP140, SP140L, SPNS3, STK10, STK17B, STK4, SYTL3, TAGAP, TBC1D10C, TBX21, TCF7, TCIRG1, TGFB1, THEMIS, THEMIS2, TIGIT,
TMC6, TMC8, TMIGD2, TNFRSF1B, TNFSF8, TRAF3IP3, TRAT1, TREM1, TSPAN32, TSPOAP1-AS1, TXK, UBASH3A, UCP2, UNC13D, USF1, VAV1, WAS, WIPF1, XCL1, XCL2, ZBP1, ZNF394, ZNF80, ZNF831

Kinase: ZAP70 (zeta chain of T cell receptor associated protein kinase 70)
